Organism: Bos taurus
Source: Gene Ontology annotations
Aspect: biological process
Evidence codes: IBA biological aspect of ancestor; IDA direct assay; IEA electronic annotation

Genes annotated directly (8):
- BPIFA1 (BPI fold containing family A member 1): involved in, IBA; IEA
- CATHL4 (cathelicidin 4): involved in, IDA in interaction with taxon 1280 PMID:12074933; IDA in interaction with taxon 5476 PMID:12074933; IDA in interaction with taxon 562 PMID:12074933; IBA
- CHGA (chromogranin A): involved in, IDA PMID:12438152
- CXCL5 (chemokine (C-X-C motif) ligand 5): involved in, IDA PMID:8399143; IBA; IEA
- HRG (histidine rich glycoprotein): involved in, IEA; IBA
- RNASE6 (ribonuclease A family member 6): involved in, IBA; IEA
- S100A12 (S100 calcium binding protein A12): involved in, IEA; IBA
- S100A9 (S100 calcium binding protein A9): involved in, IBA; IEA

Genes annotated directly: involved in, IBA (38):
- ANG (angiogenin, ribonuclease, RNase A family, 5)
- CAMP (cathelicidin antimicrobial peptide)
- CATHL1 (cathelicidin 1)
- CATHL2 (cathelicidin 2)
- CATHL5 (cathelicidin 5)
- CATHL6 (cathelicidin 6)
- CCL11 (chemokine (C-C motif) ligand 11)
- CCL2 (chemokine (C-C motif) ligand 2)
- CCL21 (C-C motif chemokine ligand 21)
- CCL26 (C-C motif chemokine ligand 26)
- CCL27 (C-C motif chemokine ligand 27)
- CCL3 (chemokine (C-C motif) ligand 3)
- CCL4 (C-C motif chemokine ligand 4)
- CCL5 (C-C motif chemokine ligand 5)
- CCL8 (chemokine (C-C motif) ligand 8)
- CXCL8 (C-X-C motif chemokine ligand 8)
- F1MJU1
- G3MWH4
- G3N080
- G3N0F3
- G8JKZ9
- H2AC12 (H2A clustered histone 12)
- H2BC12 (H2B clustered histone 12)
- H2BC15 (H2B clustered histone 15)
- H2BC26 (H2B clustered histone 26)
- HSTN (histatherin)
- LOC100297044 (C-C motif chemokine 14)
- LOC504773 (regakine 1)
- LOC508666 (C-C motif chemokine 23)
- LOC616323 (uncharacterized LOC616323)
- LOC616364 (C-C motif chemokine 3)
- P62808
- P80343
- PF4 (platelet factor 4)
- PPBP (pro-platelet basic protein)
- REG3A (regenerating islet-derived 3 alpha)
- STATH (statherin)
- XCL2 (chemokine (C motif) ligand 2)

Genes annotated directly: involved in, IEA (7):
- GAPDH (glyceraldehyde-3-phosphate dehydrogenase)
- PGLYRP1 (peptidoglycan recognition protein 1)
- FAM3A (FAM3 metabolism regulating signaling molecule A)
- H2BC11 (H2B clustered histone 11)
- PLA2G1B (phospholipase A2 group IB)
- PGLYRP4 (peptidoglycan recognition protein 4)
- RPL30 (ribosomal protein L30)

Further genes annotated to more specific terms (3):
- KLK7 (kallikrein related peptidase 7)
- ELANE (elastase, neutrophil expressed)
- KLK5 (kallikrein related peptidase 5)

GO term: antimicrobial humoral immune response mediated by antimicrobial peptide
An immune response against microbes mediated by anti-microbial peptides in body fluid.
Identifier: GO:0061844
Synonyms: antimicrobial peptide-mediated antimicrobial humoral response
Parent terms: is a antimicrobial humoral response
Child terms with annotated genes: antimicrobial peptide production (3)
